Organism: Aspergillus nidulans FGSC A4
Source: Gene Ontology annotations
Aspect: cellular component
Evidence codes: IBA biological aspect of ancestor; IEA electronic annotation

Genes annotated directly (3):
- ANIA_10362: part of, IBA
- ANIA_02747: part of, IBA
- ANIA_11406: part of, IBA

Genes annotated directly: part of, IBA; IEA (8):
ANIA_00192 ANIA_00752 ANIA_00809 ANIA_01521 ANIA_04269 ANIA_06252 ANIA_09120 ANIA_11183

GO term: RNA polymerase II, core complex
RNA polymerase II, one of three nuclear DNA-directed RNA polymerases found in all eukaryotes, is a multisubunit complex; typically it produces mRNAs, snoRNAs, and some of the snRNAs. Two large subunits comprise the most conserved portion including the catalytic site and share similarity with other eukaryotic and bacterial multisubunit RNA polymerases. The largest subunit of RNA polymerase II contains an essential carboxyl-terminal domain (CTD) composed of a variable number of heptapeptide repeats (YSPTSPS). The remainder of the complex is composed of smaller subunits (generally ten or more), some of which are also found in RNA polymerases I and III. Although the core is competent to mediate ribonucleic acid synthesis, it requires additional factors to select the appropriate template.
Identifier: GO:0005665
Synonyms: DNA-directed RNA polymerase II, core complex
Parent terms: is a nuclear DNA-directed RNA polymerase complex; part of RNA polymerase II, holoenzyme
